Organism: Bos taurus
Source: Gene Ontology annotations
Aspect: molecular function
Evidence codes: IEA electronic annotation

Genes annotated directly (2):
- ALOX12B (arachidonate 12-lipoxygenase, 12R type): enables, IEA
- ALOX15B (arachidonate 15-lipoxygenase type B): enables, IEA

GO term: linoleate 9S-lipoxygenase activity
Catalysis of the reaction: linoleate + O2 = (9S,10E,12Z)-9-hydroperoxy-10,12-octadecadienoate.
Identifier: GO:1990136
Synonyms: linoleate:oxygen 9S-oxidoreductase activity
Parent terms: is a oxidoreductase activity, acting on single donors with incorporation of molecular oxygen, incorporation of two atoms of oxygen
